proteasome assembly
Candida albicans SC5314, Gene Ontology annotations

The aggregation, arrangement and bonding together of a mature, active proteasome complex.

Identifier: GO:0043248
Synonyms: proteasome complex assembly; proteasome maturation
Parent terms: is a protein-containing complex assembly
Child terms with annotated genes: proteasome regulatory particle assembly (1)
Aspect: biological process
Evidence codes: IBA biological aspect of ancestor

Genes annotated directly (2):
- CAALFM_C207220WA (uncharacterized protein): involved in, IBA
- CAALFM_C406690CA (uncharacterized protein): involved in, IBA

Further genes annotated to more specific terms (1):
CAALFM_C111150WA
